ncRNA polyadenylation involved in polyadenylation-dependent ncRNA catabolic process (GO:0043630)
Homo sapiens, miEAA, GO Annotations indirect mature

microRNAs (96):
- hsa-miR-769-3p
- hsa-miR-6792-5p
- hsa-miR-17-5p
- hsa-miR-380-3p
- hsa-miR-30b-5p
- hsa-miR-20b-5p
- hsa-miR-302d-3p
- hsa-miR-10a-5p
- hsa-miR-383-3p
- hsa-miR-30d-5p
- hsa-miR-196b-3p
- hsa-miR-6887-5p
- hsa-miR-1262
- hsa-miR-6872-3p
- hsa-miR-520h
- hsa-miR-520b-3p
- hsa-miR-6892-3p
- hsa-miR-6807-5p
- hsa-miR-4731-5p
- hsa-miR-6506-5p
- hsa-miR-20a-5p
- hsa-miR-181d-5p
- hsa-miR-5011-5p
- hsa-miR-6795-5p
- hsa-miR-32-5p
- hsa-miR-186-5p
- hsa-miR-4438
- hsa-miR-30a-5p
- hsa-miR-519d-3p
- hsa-miR-4476
- hsa-miR-5006-3p
- hsa-miR-4701-3p
- hsa-miR-302e
- hsa-miR-30c-5p
- hsa-miR-181b-5p
- hsa-miR-520a-3p
- hsa-miR-3685
- hsa-miR-1234-3p
- hsa-miR-30e-5p
- hsa-miR-92a-3p
- hsa-miR-520c-3p
- hsa-miR-373-3p
- hsa-miR-92b-3p
- hsa-miR-181a-5p
- hsa-miR-4641
- hsa-miR-3613-3p
- hsa-miR-129-5p
- hsa-miR-5589-5p
- hsa-miR-512-3p
- hsa-miR-642a-5p
- hsa-miR-6885-5p
- hsa-miR-6885-3p
- hsa-miR-337-3p
- hsa-miR-106a-5p
- hsa-miR-106b-5p
- hsa-miR-526b-3p
- hsa-miR-4668-5p
- hsa-miR-6876-5p
- hsa-miR-6504-3p
- hsa-miR-372-3p
- hsa-miR-202-5p
- hsa-miR-6516-3p
- hsa-miR-625-5p
- hsa-miR-4755-5p
- hsa-miR-520d-3p
- hsa-miR-192-5p
- hsa-miR-6736-5p
- hsa-miR-3924
- hsa-miR-570-3p
- hsa-miR-520g-3p
- hsa-miR-302c-3p
- hsa-miR-6083
- hsa-miR-384
- hsa-miR-7151-3p
- hsa-miR-3916
- hsa-miR-93-5p
- hsa-miR-328-5p
- hsa-miR-7109-5p
- hsa-miR-625-3p
- hsa-miR-7107-5p
- hsa-miR-181c-5p
- hsa-miR-2276-5p
- hsa-miR-302a-3p
- hsa-miR-1277-5p
- hsa-miR-302b-3p
- hsa-miR-302f
- hsa-miR-6759-3p
- hsa-miR-520e-3p
- hsa-miR-619-5p
- hsa-miR-96-5p
- hsa-miR-410-3p
- hsa-miR-4317
- hsa-miR-1278
- hsa-miR-190a-3p
- hsa-miR-5089-5p
- hsa-miR-3163
